cyclin binding
Homo sapiens, miEAA, miRPathDB GO Molecular function mature

microRNAs (32):
- hsa-miR-1-5p
- hsa-miR-103a-3p
- hsa-miR-10b-5p
- hsa-miR-145-5p
- hsa-miR-155-3p
- hsa-miR-155-5p
- hsa-miR-15b-5p
- hsa-miR-193b-3p
- hsa-miR-195-5p
- hsa-miR-203a-3p
- hsa-miR-203a-5p
- hsa-miR-221-3p
- hsa-miR-223-3p
- hsa-miR-2909
- hsa-miR-29a-3p
- hsa-miR-301b-5p
- hsa-miR-302a-3p
- hsa-miR-34b-5p
- hsa-miR-34c-5p
- hsa-miR-424-5p
- hsa-miR-4256
- hsa-miR-4310
- hsa-miR-449a
- hsa-miR-4750-3p
- hsa-miR-493-5p
- hsa-miR-497-5p
- hsa-miR-503-5p
- hsa-miR-515-3p
- hsa-miR-519e-3p
- hsa-miR-7154-3p
- hsa-miR-7157-5p
- hsa-miR-877-5p
